Organism: Rattus norvegicus
Source: miEAA, GO Annotations indirect mature

microRNAs (2):
- rno-miR-7b
- rno-miR-7a-5p

microRNA set: NAD+-protein ADP-ribosyltransferase activity (GO:1990404)
